Set: GOMF_L_ASPARAGINE_TRANSMEMBRANE_TRANSPORTER_ACTIVITY
Species: Homo sapiens
Database: MSigDB 2026.2.Hs, GO molecular function
Description: L-asparagine transmembrane transporter activity
Exact source: GO:0015182

Members (8):
SLC38A1, SLC38A2, SLC38A3, SLC38A4, SLC38A5, SLC38A7, SLC38A9, SLC6A15
